# ptip

Organism: Homo sapiens
Source: Harmonizome dataset GeneRIF Biological Term Annotations
Set type: biological term
Association: gene-biological term associations from literature-supported statements describing functions of genes
Measurement: association by literature curation

Genes (11):
- KMT2C (lysine methyltransferase 2C)
- KDM6A (lysine demethylase 6A)
- PAXIP1 (PAX interacting protein 1)
- ATM (ATM serine/threonine kinase)
- TP53BP1 (tumor protein p53 binding protein 1)
- PPARG (peroxisome proliferator activated receptor gamma)
- AR (androgen receptor)
- CEBPA (CCAAT enhancer binding protein alpha)
- SMC1A (structural maintenance of chromosomes 1A)
- TP53 (tumor protein p53)
- PAGR1 (PAXIP1 associated glutamate rich protein 1)
